protein-N-terminal-alanine acetyltransferase activity
Arabidopsis thaliana, Gene Ontology annotations

Catalysis of the reaction: acetyl-CoA + N-terminal L-alanyl-[protein] = CoA + H+ + N-terminal N(alpha)-acetyl-L-alanyl-[protein].

Identifier: GO:0008999
Synonyms: peptide-alanine-alpha-N-acetyltransferase activity
Parent terms: is a protein-N-terminal amino-acid acetyltransferase activity
Aspect: molecular function
Evidence codes: EXP inferred from experiment; IEA electronic annotation

Genes annotated directly (7):
- AT1G24040 (Acyl-CoA N-acyltransferases (NAT) superfamily protein): enables, EXP PMID:32633465
- AT1G72030 (Acyl-CoA N-acyltransferases (NAT) superfamily protein): enables, EXP PMID:32633465
- AT2G06025 (Acyl-CoA N-acyltransferases (NAT) superfamily protein): enables, EXP PMID:32633465
- AT2G39000 (Acyl-CoA N-acyltransferases (NAT) superfamily protein): enables, EXP PMID:25951519; EXP PMID:32633465
- AT4G28030 (Acyl-CoA N-acyltransferases (NAT) superfamily protein): enables, EXP PMID:32633465
- AT5G13780 (Acyl-CoA N-acyltransferases (NAT) superfamily protein): enables, EXP PMID:25966763; IEA
- NSI (nuclear shuttle interacting): enables, EXP PMID:32633465; IEA
